Organism: Homo sapiens
Source: Enrichr library Orphanet Augmented 2021
Set type: genes associated with a disease
Resource: http://www.orphadata.org/

Genes (101):
ABL1, ADAMTS7, ADGRB2, AMOTL2, ANKRD13B, ARHGAP39, ARHGEF25, ASIC1, B4GALNT4, B4GALT2, B4GAT1, BRSK1, C1QL1, CASKIN2, CBARP, CDH24, CDK16, CDR2L, CEP170B, CERS1, CNOT12, CRMP1, CSNK1E, CTXN1, DAB2IP,
DAG1, DBN1, DLG5, EFNB3, FAM171A2, FGD1, FJX1, FKBP10, FSCN1, FZD7, GLIS2, GPC1, GPR161, GPR176, GPRASP2, GPRIN1, GPSM1, KIF7, KIRREL1, KLC2, LARP6, LLGL1, LZTS2, MAPK8IP1, MEGF8,
MEIS3, MEX3A, MEX3D, MPP2, MTCL1, MTSS2, NAT14, NCS1, NLGN2, NRSN2, NT5C3B, NT5DC2, NYAP1, P3H3, P3H4, PCBP4, PCGF2, PFN2, PLXNA1, POGLUT2, RAC3, RBFOX2, RCOR2, SCARF2, SERPINH1,
SEZ6L2, SH2D5, SIX5, SLC4A3, SMARCA1, SOX12, SPINDOC, SYDE1, TBC1D16, TEAD1, TEAD2, TENM3, TLCD3A, TMEFF1, TMEM198, TMEM237, TNPO2, TUBB3, TULP3, UBFD1, USP22, VPS37D, WASF1, ZBTB12, ZFTA,
ZNF205

Gene list: Aarskog-Scott syndrome ORPHA:915
